Organism: Homo sapiens
Source: Enrichr library Rare Diseases AutoRIF ARCHS4 Predictions
Set type: genes associated with a disease
Resource: https://amp.pharm.mssm.edu/geneshot/

Genes (200):
PON1, ITIH2, HPX, CFHR2, ARG1, SEMA4G, RP5-966M1.6, ITIH1, SUCLG2, ACOX2, SHMT1, CYP2C18, FGB, ASGR1, FGL1, TMT1A, VTN, SERPINF1, ACO1, SEPHS2, SLCO1B1, CYP2C8, ADH1C, CRAT, CFHR5,
AMBP, FTCD, OGDH, SERPINF2, APOC2, ENTPD5, C5, F5, PGM1, ABCC6, GPT, C8B, C1orf115, ALDH2, PC, ABCG8, ANG, RETSAT, PFKFB1, INHBC, H6PD, RP4-608O15.3, CYP2E1, CYP2C9, UGT2B7,
ALB, ALDH4A1, HNF4A, SLC28A1, HP, ANGPTL3, TMEM37, MAOA, G6PC1, ORM1, CEBPA, NR1H4, F13B, SERPIND1, ADH6, SLC25A47, GLYCTK, SERPINA11, BHMT2, SERPINC1, CFI, GPD1, SLC38A3, SEC16B, SLC22A1,
C3P1, C2, GJB1, ESRRA, LRP5, C4A, KIF1C, NUCB1, CYP2D6, ADH1A, CLUH, AGT, SELENOP, ORM2, ITIH4, PCK1, GYS2, RXRA, ITIH3, FGA, MST1, C3, PRODH2, F7, AOX1,
UGT2B4, UGT2B10, C4B, C4BPA, F11, SAA4, ACOX1, ACSM5, HPR, CPB2, AGXT, EPHX1, HPD, ACY1, C6, ASGR2, ACADVL, SLC22A7, MTND4P20, MST1P2, ADH1B, PCK2, LDHD, DPYS, MAT1A,
SLC2A2, GPAM, RP11-903H12.5, AFM, TMBIM1, POR, GLUD1, APOC4-APOC2, SERPINA7, HPN, ASL, HAO1, KNG1, C9, OTC, CYP8B1, NAT2, ACACB, ACSS2, NFE2L1, FMO5, CYP2J2, KHNYN, SERPINA1, C8A,
MTARC2, APOH, ACSL1, HGFAC, CFB, HGD, EHHADH, AGPAT2, PLG, SLC39A14, ACAA1, TF, TST, FABP1, KHK, UGT1A4, CYP4A11, CYP4F2, CREB3L3, PCYT2, PROC, MGAT4B, CYP4F12, FGG, F9,
APOA5, MBL2, UROC1, CERS2, A1CF, NR1I2, SERPINA4, APOC1, TDO2, ALDH1L1, APOC3, ABCB4, F2, MLXIPL, STBD1, CES2, HAO2, BOK, PAH, AKR1C4, BAAT, MAOB, HSD17B6, RBP4, AADAC

Set: Acetyl-carnitine deficiency
